# ctla4

Organism: Homo sapiens
Source: Harmonizome dataset GeneRIF Biological Term Annotations
Set type: biological term
Association: gene-biological term associations from literature-supported statements describing functions of genes
Measurement: association by literature curation

cytotoxic T-lymphocyte-associated protein 4. This gene is a member of the immunoglobulin superfamily and encodes a protein which transmits an inhibitory signal to T cells. The protein contains a V domain, a transmembrane domain, and a cytoplasmic tail. Alternate transcriptional splice variants, encoding different isoforms, have been characterized. The membrane-bound isoform functions as a homodimer interconnected by a disulfide bond, while the soluble isoform functions as a monomer. Mutations in this gene have been associated with insulin-dependent diabetes mellitus, Graves disease, Hashimoto thyroiditis, celiac disease, systemic lupus erythematosus, thyroid-associated orbitopathy, and other autoimmune diseases. [provided by RefSeq, Jul 2008] (NCBI Entrez Gene Database, 1493)

Genes (67):
ARF1, CBLB, CD14, CD1D, CD274, CD28, CD40, CD52, CD80, CD86, CTLA4, CTNNB1, FAS, FASLG, FOXP3, GATA3, GPLD1, GZMB, HAVCR2, HLA-A, HLA-DPB1, HLA-DRB1, HLA-DRB3, HLA-DRB4, ICOS,
IDO1, IFNA1, IFNB1, IFNG, IL10, IL13, IL13RA1, IL1RN, IL2, IL21, IL2RA, IL4R, IL7R, INS, KLRK1, LAX1, LILRB1, MGAT1, MGAT5, MMEL1, NFATC2, PDCD1, PTPN22, RAB8A, RHOBTB2,
S100B, SLC11A1, SLC38A8, SLC4A2, STAT3, STAT4, TCIRG1, TG, TGFB1, TNF, TNFRSF18, TNFSF18, TP53, TPO, TRAT1, WNT3, ZAP70
